TFCP2L1 (transcription factor CP2 like 1)
Homo sapiens, ChEA3 tissue library, upper GI

Content: genes co-expressed with the factor in samples of this tissue

Co-expressed genes (300):
PSD4, SACK1F, UST, CMTM4, TPSD1, DENND11, TATDN2P2, SPATA31H1, SPPL2B, TPSB2, PDXK, SETP5, ACAP3, HIPK2, DPP9, CASTOR2, H2AC7, SOWAHB, IL6STP1, TRIM25, NPM1P14, C19orf48P, VSIG8, RPL3, DNAJC5,
SRP68, ZGPAT, MAGED4, ALPK3, C6orf132, GRAMD4, CCDC85C, EIF4A2, KLF13, RACK1, SLC22A23, EWSR1, NCR3LG1, HRNR, MAP3K9, FOXK1, MAPK13, RP11-345J4.3, MGAT5, GDF7, IKZF1, KLHL11, C22orf23, ZMYM2, HES7,
H4C16, ZNF460, TNFRSF17, BLTP2, GFI1, RAB11FIP4, RP1-47A17.1, ABC13-47488600E17.1, ARAP1, HNRNPMP1, UNC5B, PBX2P1, TAS1R3, TBC1D16, RP11-557J10.3, SBF1, TMC5, TAF1D, ARHGEF37, CEACAM3, RP5-875O13.7, RP11-198M15.1, SLC2A3P1, SLC25A1P5, SSTR1,
GATA2, H4C5, F5, SYPL2, UBAP2, SNHG32, AC027612.4, NUDT19P5, IGHV3OR16-13, TMPRSS6, ZNF209P, LONRF2P2, CTB-187L3.1, H2AC17, RP11-341D18.5, GTF2IP3, RP11-259G18.1, SYCE1, ADRB2, AC009299.5, AKAP5, FRG1FP, AC005795.1, NBEAL2, CTC-429P9.4,
CH17-60O17.7, U91328.2, RP13-383K5.4, EDEM1, ATP5F1AP2, DKC1, VMP1, DPH3P1, RPL21, CTD-2370N5.3, DAB2IP, RP11-152F13.13, SCAND3, ZBTB7B, RP11-177C12.1, RP4-576H24.2, RP11-490H24.5, CTC1, ING5, IGHD, HS6ST1P1, GNL3, TPSAB1, GAS2L1, WBP1,
CYP2D6, ADCY9, CDH16, INSIG1, ZZEF1, UCK2, HINT3, IGHV3-23, P2RY2, ADCY3, TMEM181, RP11-51L5.7, RP11-10G12.2, UBAP2L, SIAE, FOSL2, TEPSIN, NOP53, KREMEN1, PPARGC1B, H2AC11, CIBAR1P1, CYP4F11, VDR, DUOXA2,
MGAT4B, PRMT3, HTT, CSKMT, CCAR1, JADE2, AMER1, CLIC3, SMURF2, IFNLR1, DDX39B, PHB2, INSL3, MYRIP, ENTPD7, SGK1, TMEM217, EIF4EBP2, IGKV1-9, NDUFS7, PEBP4, UQCRFS1P1, ASB1, ZPR1, QSOX1,
LMTK2, SIGLEC1, SCUBE2, MICALL1, SLFNL1, PFAS, TMEM94, HERC3, TMEM107, DNASE1L2, CUL9, TMEM86B, ZC3H4, ZNF75A, MAPK9, CD2, SDR42E1, ELAPOR1, RP3-468K18.7, H3C8, LLGL1, RP1-317E23.6, BLTP3A, TMEM45B, RANBP1,
MCTP1, FEM1B, EHF, GDF9, PDILT, RASAL1, ITPKA, CDC5L, ADAM8, H2AC16, ANXA11, RDH12, ACTL10, ZBTB7C, C6orf62, SCAP, EIF2AK3, PLEKHG6, LCN10, STK16, FSD2, KLHDC7A, GNPTAB, MICOS10-NBL1, ELMO3,
TPM3P6, SLC9A2, AL135787.1, PLXNA1, MYBPC3, FASTKD4, GOLGA6L17P, DOT1L, H2BC6, LSS, FHIP1A, CLCP2, BEND3, H2AC21, ZNF710, UNC13B, AF131216.1, VPS13D, RNF213, CTBP2P8, KLHL36, C2orf42, XYLT1, MEGF8, CENPCP1,
RP11-1166P10.8, IRF3, DUX4L26, NKX2-8, AC003682.17, MTND5P2, GS1-124K5.10, SHROOM3, HMGN1P36, HLA-G, SLC7A1, SPRR2F, NEK8, SLA, PTGES3P1, CH17-39B16.2, FAT2, MAN2C1, AC009506.2, ABCF2P1, AMBRA1, HOXB1, SLC45A4, IMPDH1P10, FUNDC2P2,
DOCK11P1, S100A7A, UBE2D3P2, AAK1, TTLL11, XXBAC-BPG111L9.8, SLC5A5, RABGGTB, KHNYN, H2AC12, DENND10P1, ASAP2, ZNF812P, UNC119B, MEPCE, SAP30L, H2BC17, ABHD2, TAGLN2P1, STAG3L1, ARPC4-TTLL3, TGFBRAP1, JAM3, RP11-497H16.8, MTHFR
